# MAP1LC3B (microtubule associated protein 1 light chain 3 beta)

Organism: Homo sapiens
Source: GTRD 20.06
Method: at least one ChIP-seq meta-cluster of the factor in the promoter, -1000 to +100 bp from the transcription start site

Bound genes (3):
UPF1, POU2F1, ARGLU1
